GO term: positive regulation of smooth muscle cell chemotaxis
Species: Canis lupus familiaris
Database: Gene Ontology annotations
Description: Any process that activates or increases the frequency, rate, or extent of smooth muscle cell chemotaxis.
Identifier: GO:0071673
Synonyms: up regulation of smooth muscle cell chemotaxis; up-regulation of smooth muscle cell chemotaxis; upregulation of smooth muscle cell chemotaxis
Parent terms: is a positive regulation of smooth muscle cell migration; is a positive regulation of chemotaxis; is a regulation of smooth muscle cell chemotaxis
Regulates: positively regulates smooth muscle cell chemotaxis
Aspect: biological process
Evidence codes: IEA electronic annotation

Genes annotated directly (1):
- AIF1 (allograft inflammatory factor 1): involved in, IEA
